Organism: Homo sapiens
Source: DisGeNET, all sources
Class: Anatomical Abnormality

Score 0.1 to 0.3 (22):
BRCA1 BRCA2 ERCC4 FANCA FANCC FANCD2 FANCE FANCB FANCF FANCG RAD51 RAD51C XRCC2 MAD2L2 UBE2T FANCL RFWD3 FANCI FANCM PALB2 BRIP1 SLX4

Disease: Aplasia/Hypoplasia of the uvula
UMLS: C4023917
